DIO3 (Homo sapiens): relations recorded in MSigDB transcription factor motif sets

DIO3 has its expression controlled by CREB1; E2F1; MIF; RFX1; SMAD1; SP1; TCF3; TFDP1.